# Zbtb17 (zinc finger and BTB domain containing 17)

Organism: Mus musculus
Source: ChIP-Atlas target genes
Method: ChIP-seq peaks within 5 kb of the transcription start site, averaged over public experiments; at most 1,000 genes are listed

Genes ranked by mean peak score (998):
Cox19 Palb2 Dctn5 Vamp4 Rpl22 C2cd5 Vps28 Snrpb2 Exoc2 Mettl25 Ccdc59 Rbm48 Pex1 Psmd3 Rtn4rl1 Dph1 Rbsn Ambra1 Mlst8 Bricd5 Vps13d Taok3 Suds3 Ercc2 Yars1
S100pbp Znhit3 Tmbim4 Taf3 Psma1 Gne Raf1 Pomt1 Pdcd5 U2surp Mmadhc Cstf1 Aurka Pex14 Dffa Hdgf Kdm8 Tmem167b Klhdc10 Fan1 Vps72 Pip5k1a Dcp1b Eif2b3 Ptcd1
Cpsf4 Pex16 Large2 Rpl9 Lias Ndufa5 Asb15 Lsm5 Hmgxb4 Shox2 Rsrc1 Snrpa1 Cct8 Rwdd1 Dctn6 Pus10 Ino80 Snx18 Pgd Prdm4 Sos1 Tbc1d14 Mrps23 Lrp12 Gins3
Snx12 Rasal2 Mrps15 Rad54l Wiz Kmt2a Surf6 Heatr5a Brd3os Cltc Lactb Cpped1 Gnai3 Tcea1 Fbxw5 C8g Glrx3 Pcnx3 Map3k11 Rnf8 Dclre1b Ap4b1 Pet117 Kat14 Trmt1
Nacc1 Tmem134 Aip Fkbpl Atf6b Pikfyve Idh1 Tex2 Tpk1 Pla2g15 Tcstv3 Kmt2d Cep70 Skic3 Arsk Rev3l 9430038I01Rik Clcc1 Ogt Wdr12 Carf Mtf2 Zfp335 Gnb2 Tob2
Hipk1 Tsc1 Ccng2 Zfp143 Zfp607b Zfp821 Ist1 Kdm3a Calm3 Psmg4 Tsr2 Kmt5b Gapvd1 Wipf2 Ogfod3 Hexd Zwilch Rpl4 Pafah2 Ubc Tcf3 Fem1c Rps26 Morc2a Dcaf5
Poc1b Galnt4 Ptgr3 Tshz1 Tfdp2 Mvd Arap1 Atxn2l Trip12 Fbxo36 Tcf12 Ccni 2010109A12Rik Mef2a Gphn Srsf1 Ubb Calm2 Snrnp70 Zc3h6 Sec16a Hes7 Aloxe3 Kras Slc4a2
Cdk5 Nopchap1 Tnrc6b Hexim2 Srsf7 Brox Aida Zfp36l1 Atad2 Rbl1 Tmem62 1810010H24Rik Adnp L3hypdh Jkamp Gbe1 Kpnb1 Parp1 Dync2h1 Dcun1d5 Fam219a Dnai1 Kdm5c Nfia Gabpb2
Atf4 Rufy3 Wdr88 Fnip2 Aacs Ranbp9 Gprasp1 Armcx5 Ube2b Cdkl3 Urb2 Taf5l Drc8 Mcm7 Ap4m1 Cdk8 Rcor1 Cdk11b Sap30bp Recql5 Uqcc1 Runx3 Tshz3 Spred1 Cenpu
Hsp90ab1 Usp15 Cldn34d Maml3 Tsc22d4 Nyap1 Ahdc1 Kdm5a Hspe1 Hspd1 Ube3c Fadd Zfp710 Vstm5 Pcbp1 Kifc5b Phip Trappc9 Epcip Prr14l Hipk2 Suox Wdr13 Aff1 Sema4d
Kctd9 Cdca2 Pten Hnrnpa2b1 Cbx3 Ctse Zdhhc15 Ttc36 Tmem25 Mkx Yipf6 Fli1 Cyp51 Peak1 Hmg20a Rmnd5b Sox5 Siah2 Tgfb1 Aebp2 Plau Zfp84 Btbd2 Dnajb1 Eif2s3y
Zcchc9 Hes5 Atxn7l1 Unc45a Hddc3 Gdi1 Cand2 Brwd3 Cfap20 Arhgdib Anapc4 Uspl1 Gbp5 Nr3c1 Nvl Phf12 Fubp3 Etnk1 Stau2 Mesd 2510009E07Rik Klrb1c Zhx1 Slc2a9 Urod
Hectd3 Gdf11 Tnni3 Zfp608 Abca13 Heca Pan2 Phf21a Kcnj1 Spty2d1 Hbb-bt Hbb-b2 Ddx5 Cep95 Mzf1 Adam10 Ptprs Atp13a3 Skida1 Tuba1b Gramd1b Bbx Olfml2a Nr6a1 Crybb3
Kat7 Shcbp1l Diaph2 Il16 H2az1 Dnajb14 Tshz2 Mrgpre Kifc1 Ap1g1 Psd Notch2 Fbxl15 Tfap4 Slc12a5 Zfat Frg2f1 Foxj3 Afg2a Nudt6 Kcnn1 Zbtb20 Rrp1 Trappc2b Fbxw10
Ctnnd1 Zfp518a Tcf4 Casq1 Fbrsl1 Fbxo47 Hemk1 6430571L13Rik Msra Wtap Calm1 Pkm Mlec Wdr54 1700003E16Rik Tmem125 Zfp523 Atp6v0e Etfdh 4930579G24Rik Zfp52 Cd19 Cln6 Cfap126 Mroh5
Uros Bccip Sanbr Arhgef12 Wars2 Pyurf D5Ertd579e Pdlim1 Rasl10a Mcl1 Nop53 Paip1 Ube2i Strn3 Ap4s1 Rab6a Shroom4 Dynlrb1 Crebrf Plcb1 Slc10a7 Rbmxl1 Golga1 Tram1l1 Hexim1
Lpin3 Phf23 Gabarap Rilpl2 Mfsd12 Drg2 Tektip1 Zmynd8 Myh10 Ifrd1 Pank4 Tut4 Rfx7 Dgat2 Gpn3 Fam216a Ywhab Vdac1 Mapk14 Notch1 Fbxo7 Kcnmb3 Kdm5b Tlr3 Nadk
Ptma Insr Cd3d Ep300 Ap1ar Nfix Asrgl1 Parp11 Gpm6b Nbeal2 Ccdc12 Mrpl45 Zfp148 Zkscan2 Tmem11 9130401M01Rik Ralgps2 Ywhaz Tram1 Ube3d Tjp3 Pip5k1c Dop1a Lcmt1 Ints10
Msl2 Tnfrsf12a Thoc6 Hcfc1r1 H2-DMa Edaradd Cdc20 Ptprv Ptpn7 Gipc1 Spaca6 Alcam Ccdc38 Amdhd1 App S100a10 Cwf19l2 Utp6 Nrip1 Gapdh Tbl1x Pkn2 Itsn1 Cryzl1 Dennd4c
Cstf2t Orc4 Mbd5 Ikzf2 Adamts20 Sgce Peg10 Capn2 Fbxw7 Hspa9 Actr3 Elovl6 Zfp605 Traf4 Gtpbp6 Pias4 Usp20 BC005624 Brd2 Rab40c Gpr85 Spa17 Siae Mxd3 Prex1
Kpna1 Myc Or4k41 Cic Mdga1 Pomk Me2 Tmem35a Kdm6b Inka2 Ppp1r9b Fbrs Mef2d Tmem240 Inpp5f Cul2 Bcl9l Racgap1 Srsf2 Mfsd11 Ankdd1a Canx Pced1b Amigo2 Ripk2
Poln Haus3 Fut10 Tnf Pbx1 Lta H2bc4 H2ac6 Rorc Pogz Cd320 Ppp2r5c Nfatc2 Sertad3 Tmem131 Ttc9c Hnrnpul2 Fbxl16 Smarcd2 Utp3 Ajuba Ltbp1 Jund Midn Stim2
Ccdc126 Scn2a Mast1 Lemd3 Tmem203 Ndor1 Dcps Dnajb12 Rfx3 Mapk1 Zxdc Foxp2 Dynlt1f Dynlt1c Sytl3 Anapc10 Abce1 Nol12 Gtpbp8 Mib1 Foxp4 Il23a Ypel3 Tbx6 Lrrc8c
Rab39b Agmat Chd3 Rptor Wwox Usp3 Nrep Ikzf4 Sde2 Sik1 Zfyve1 Zfp513 Duxbl1 1700001O22Rik Slc35b4 Ccnd1 Aldoart2 Arid1b Zfp324 Cmtm6 Exd2 Tcam1 Cited1 Kansl3 Fer1l5
Mycn Or2w3 Golph3l Clptm1 Lurap1l Lrch4 Fbxo24 Lmo4 Srrm2 Psma4 Ifnar2 AY074887 Zwint Pfdn1 Coro1c Pou3f2 Ube2e3 Tbc1d23 Ccdc28b Ftl1 Hnrnph1 Ankrd10 Fnbp1l Actr1b 4933424G06Rik
Ppp1ccb Ppp1cc Napsa Hadhb Hadha Dock7 Med14 Rbms3 Sil1 Prpf4b Zp3r Cited2 Pgap2 Nup98 Colgalt1 Ccdc88a Sox6 Relt Macir Ncapg2 Psmc3 Nfyc Iqcc Dcdc2b Slc3a2
Trak1 Pip4p2 Cd22 Setbp1 Dnaja1 Card14 Kdm5d Ppp1r3f Slc16a3 Slc2a6 Kmt2e B9d2 Zfp462 Thyn1 Acad8 Ccar1 Lamc1 Cbx4 Cflar Slc8b1 Tbl1xr1 Dlx5 Gabpb1 Map3k12 Arfip1
Ncam1 Tlnrd1 Zbtb8os Rbbp4 Oaz1 Tox4 Rab2b Vps13a Zfpm1 Eps15 Cbx7 9430015G10Rik Glp1r Chfr Adra1a Dtx4 Ifi27l2a Srrm3 Clip4 Mcph1 Cpt1c Ssc5d Nat14 Polk Cert1
Pknox2 Ifi206 Ube2d3 Xpo1 Pals2 Pde4b Gpr19 Ythdf3 Ly6g5b Gpank1 D17H6S53E Csnk2b Fhip2b Kcnj16 Sec14l1 Nucleolin Clec11a Malt1 Gadd45g Exosc8 Alg5 Nemf Zfp467 Sspo Rexo2
Ppm1d Nbn Rab6b Vcpkmt Tmem132b Htra2 Dqx1 Arrb1 Uba2 Pfkm Eapp Vat1l Ikbkb Wdfy1 Bcor Egr1 Erlec1 Asb3 Klhdc2 Atf2 Klhl24 Foxp3 Wdr6 Khdrbs1 Ppp1r18
Pla2g4a Smpd3 Chka Pds5b Pigm Foxp1 Avpr1a Zfhx2 Thtpa Dcc Kcnn4 Ptprj Lipe Nup153 Brpf1 Tmem107 Rc3h2 Fimp1 Tusc3 Krtcap2 D030056L22Rik Glul Etv6 Rbm4b Trib3
Tex30 Smndc1 Crtc1 Rnf40 Cfap119 Capn1 Smarcc2 Tnik Coxfa4l2 Ttc17 Ptpn4 Cdk12 Cyp4f13 Cstf3 Sltm Oxct1 Wdfy2 Abhd6 Csrnp1 Prkrip1 Gpr174 Shoc2 Bbip1 Use1 Ocel1
Gdf15 Creb5 Lrfn2 Scg3 Prrt3 Tmem163 Rasd2 Papss1 Ldlrad4 Tomt Lamtor1 Wdr44 Chmp5 Bag1 Rapgef3 Pik3r1 Birc6 Pnpla6 Hspa8 Lims2 Ptpn21 Tdrkh Shank1 Gxylt2 Cxxc4
Crocc Sectm1a Rap2a Rps29 Mab21l2 Rchy1 Pou5f1 Mga Gbp2b Morf4l1 Plekhf1 Ptpra Ints9 Hmbox1 Commd10 Atp8b2 Atp5mc1 Pcdh17 Azin2 Zfyve19 Rnf123 Dnajc17 Cgn Necab2 Irs1
Igsf8 Il1a Tfcp2 Hdac7 Amotl2 Gnal Kmt5c Ing2 H4c9 H2bc11 H2ac11 Ulk2 Shisa5 Hnrnpdl Gpi1 Enoph1 Taok2 Ripor2 Kif21b Ptpru Mecr Get4 Ddx19b Cldn6 Aars1
Klf7 Sack1a Grk5 Tmem214 Spast Tubg1 Retreg3 Stc2 Rbms2 Obi1 Arid1a Cyth1 Cfap77 Zfp763 Ddx42 Ccdc47 Zfp354b H4c6 H1f3 Arid5b Gap43 Ldb1 Bcl6 Hsd17b7 Bcl2a1b
Zfp593 Gm30191 Esyt2 Ctnnb1 Josd2 Slc35h1 Wbp2 Tmem135 Thg1l Foxo3 Eml1 Selenof Hs2st1 Kcnb1 Iqcn Vars2 Six3 Lrch1 Or6c213 D630003M21Rik Axl Mypop Cald1 Tle6 Xpot
Sec62 Eif2s1 Atp6v1d Csnk1g2 Pim3 Tarbp2 Zfp609 Scyl2 Prkar1b Pls1 Dnaaf5 Kcnk9 Utp18 Mbtd1 Mst1 Gbp6 Scrt2 Sez6 Fam78a Usp9x Vsig10 Msrb2 Cyb5r4 Asmt Sertad2
Yif1b Setdb1 Rnf5 Agpat1 Cdc14a Mex3c Zfp1 Mynn Ahi1 Actrt3 Elf2 Slc50a1 Dpm3 Ubxn6 Hdgfl2 H2-DMb2 Spred2 Sin3a Ank2 Tgfb3 Ift43 Shisal1 Setd7 Tob1 Syde2
Fzd4 Cfap44 Fchsd1 Cyb5r3 Nes Alms1 Tm7sf3 Smad3 Ncaph2 Lmf2 Fam13b Nab2 Atp1a1 Nxf2 Mrpl39 Fam219b Senp5 Trmt112 Prdx5 Ppp1r11 Stk32c Dll4 Mthfs
